Organism: Drosophila melanogaster
Source: FlyBase metabolic pathways

Members (3):
- CG9485 (uncharacterized protein)
- Glyp (Glycogen phosphorylase)
- Pgm1 (Phosphoglucose mutase 1)

Pathway: Glycogen catabolism (GLYCC)
Identifier: FBgg0002048
Parent terms: subgroup of Carbohydrate metabolism (CARMET)
